# negative regulation of mitochondrial membrane permeability

Organism: Homo sapiens
Source: Harmonizome dataset GO Biological Process Annotations 2023
Set type: biological process
Association: gene-biological process associations from curated gene annotations
Measurement: association by literature curation

Any process that decreases the frequency, rate or extent of the passage or uptake of molecules by the mitochondrial membrane. (Gene Ontology, GO_0035795)

Genes (13):
- ACAA2 (acetyl-CoA acyltransferase 2)
- ARHGAP11B (Rho GTPase activating protein 11B)
- BAK1 (BCL2 antagonist/killer 1)
- FZD9 (frizzled class receptor 9)
- HSPA1A (heat shock protein family A (Hsp70) member 1A)
- MPV17L (MPV17 mitochondrial inner membrane protein like)
- MTRNR2L5 (MT-RNR2 like 5 (pseudogene))
- SLC25A31 (solute carrier family 25 member 31)
- SLC25A4 (solute carrier family 25 member 4)
- SLC25A5 (solute carrier family 25 member 5)
- SLC25A6 (solute carrier family 25 member 6)
- SLC35F6 (solute carrier family 35 member F6)
- TMEM14A (transmembrane protein 14A)

Link: http://amigo.geneontology.org/amigo/term/GO_0035795
